microRNA set: GO0035356 cellular triglyceride homeostasis
Species: Mus musculus
Database: miEAA, miRWalk GO mature

microRNAs (7):
mmu-miR-195a-5p, mmu-miR-199a-5p, mmu-miR-34a-5p, mmu-miR-449a-5p, mmu-miR-7b-5p, mmu-miR-9-5p, mmu-miR-93-5p
